ACO1 (Homo sapiens): relations recorded in curated interaction databases

ACO1 interacts with AGR2 (BioGRID) [PMID 30575818]; APP (BioGRID) [PMID 21832049]; ARHGAP24 (BioGRID) [PMID 36168627]; BRCA1 (BioGRID) [PMID 34591612]; BRSK1 (IntAct/BioGRID) [PMID 32707033]; C12orf57 (BioGRID) [PMID 22939629]; CCDC69 (IntAct/BioGRID) [PMID 23414517]; CDC42 (BioGRID) [PMID 31478661]; CLTC (IntAct/BioGRID) [PMID 23414517]; CTPS1 (BioGRID) [PMID 22863883]; CYLD (BioGRID) [PMID 27591049]; DCPS (BioGRID) [PMID 22863883]; DDR1 (IntAct) [PMID 22057045]; DSCAM (IntAct) [PMID 35914814]; ENO1 (BioGRID) [PMID 22658674]; FBXL5 (BioGRID) [PMID 19762596, 24778179, 31229404]; FBXO32 (BioGRID) [PMID 33462405]; FTL (BioGRID) [PMID 8764614]; FUBP1 (BioGRID) [PMID 22863883]; GBE1 (BioGRID) [PMID 26344197]; H2AC4 (BioGRID) [PMID 22863883]; H2AC8 (BioGRID) [PMID 22863883]; HDHD3 (BioGRID) [PMID 35831314]; HSPA1A (BioGRID) [PMID 32687490]; HSPA1B (BioGRID) [PMID 32687490].
ACO1 interacts with HSPA7 (BioGRID) [PMID 32687490]; HSPA8 (BioGRID) [PMID 32687490]; LGALS1 (BioGRID) [PMID 22863883]; LRRK2 (IntAct) [PMID 31046837]; MOV10 (BioGRID) [PMID 22658674]; MYBPC1 (IntAct/BioGRID) [PMID 23414517]; NEB (IntAct/BioGRID) [PMID 23414517]; NTRK1 (BioGRID) [PMID 25921289]; NXF1 (BioGRID) [PMID 22658674]; PRKN (BioGRID) [PMID 35509820]; PSMG1 (BioGRID) [PMID 22863883]; PXN (IntAct/BioGRID) [PMID 23414517]; RPN2 (BioGRID) [PMID 36168628]; SGCG (IntAct/BioGRID) [PMID 23414517]; SHMT2 (BioGRID) [PMID 22658674]; SSX1 (BioGRID) [PMID 33961781]; STRAP (BioGRID) [PMID 22863883]; TRIM67 (BioGRID) [PMID 36215168]; TXNDC17 (BioGRID) [PMID 26344197]; YBX1 (IntAct) [PMID 25497084]; ZRANB1 (BioGRID) [PMID 35944360].